# P-body

Organism: Xenopus laevis
Source: Gene Ontology annotations
Aspect: cellular component
Evidence codes: IDA direct assay; IEA electronic annotation; ISS sequence or structural similarity

A focus in the cytoplasm where mRNAs may become inactivated by decapping or some other mechanism. Protein and RNA localized to these foci are involved in mRNA degradation, nonsense-mediated mRNA decay (NMD), translational repression, and RNA-mediated gene silencing.

Genes annotated directly (3):
- patl1.L (protein associated with topoisomerase II homolog 1 L homeolog): located in, IDA PMID:20826699; ISS; IEA
- patl2.L (protein associated with topoisomerase II homolog 2 L homeolog): located in, IDA PMID:20826699
- eif4e1b.S (eukaryotic translation initiation factor 4E family member 1B S homeolog): located in, ISS

Genes annotated directly: located in, IEA (49):
csde1.S, ago3.L, edc3.S, pum1.L, ago2.S, ago1.L, dcp2.S, lsm14a.L, rc3h1.S, mov10.L, csde1.L, eif4e2.L, edc3.L, zfp36.L, ybx1.L, trim71.S, pan3.S, ago4.L, pan3.L, ddx6.S, pum1.S, dis3l2.L, cnot9.L, cnot3.S, eif4e2.S,
lin28a.L, btbd2.L, lsm14a.S, dcp2.L, edc4.L, ythdf2.S, dis3l2.S, ago2.L, btbd2.S, trim71.L, ythdf3.S, ythdf1.L, pum2.L, cnot3.L, pum2.S, XB5951253.L, lsm1.L, ythdf3.L, edc4.S, ythdf1.S, shfl.S, mex3b.S, ythdf2.L, lsm1.S

Genes annotated directly: located in, ISS; IEA (6):
ddx6.L, lin28a.S, pnrc2.L, pnrc2.S, rc3h1.L, shfl.L

Identifier: GO:0000932
Synonyms: cytoplasmic mRNA processing body; P body
Parent terms: is a cytoplasmic ribonucleoprotein granule
